Organism: Mus musculus
Source: Enrichr library CellMarker 2024
Set type: marker genes of a cell type
Resource: http://bio-bigdata.hrbmu.edu.cn/CellMarker/

Genes (543):
Gstp1, Gprasp2, Sgpl1, Ubtd2, Rps18, Epb41, Prelp, Epha8, Tnfrsf25, Col28a1, Flywch2, Gpr149, Pkib, Smim22, Hspb1, Gap43, Mmrn2, Gpr88, Galnt5, Psen2, Pkig, Nop16, Stat6, Zmynd11, Prph,
Smim15, Slc4a10, Nxn, Gtf3a, Alkbh1, Tmem186, Gpsm1, Ebf4, Frmd8, Hyi, Cnksr2, Mboat2, Cd200, Psme2, Furin, Ptpn11, Ophn1, Pwwp2b, Tjp2, Grhl1, Tmprss4, Mmp14, Myo7a, Cd63, Mob3c,
Samd8, Nipsnap3b, Vav3, Sema6d, Rap1b, Mpp3, Zfp57, Syt5, Cflar, Bex1, Greb1l, Lxn, Flrt3, Nnat, Fmod, Ano2, Scn2b, Lims2, Rcan1, Cnot8, Fam241a, Trem2, Fut9, Jpt2, Id4,
Pcdh17, Smad6, Fxyd2, Itgb1, Arhgef28, Fstl4, Susd5, Fam178b, Flot2, Gng2, Slc29a4, Nfkbie, Mtcl1, Arhgap39, Eml1, Shisa2, Tbcel, Slc38a12, Tbc1d22a, Tmem221, Arnt2, Bmpr1a, Adsl, Pde1c, Gpr37,
Sgk3, Cldn9, Fdxr, Adcy2, Ubash3a, Fam227a, Syce2, Ptchd1, Palm, Pcnx1, Mxra7, Gnb4, Cacna2d2, Tmem132b, Dlg5, Foxj2, Lmna, Il4ra, Tmem200a, Tcerg1l, Trafd1, Ctnna1, Spsb2, Socs1, Plk5,
Slc36a2, Snx8, Wls, Nxph4, Ptprm, Shroom3, Tuba8, Dnph1, Cthrc1, Rrbp1, Dpysl3, Csf1r, Nog, Id2, Unc13b, Nectin2, Fam117a, Chd3, Tlr4, Tcea3, Gng10, Lrrtm2, Ica1l, Gabrg2, Adamtsl5,
Serinc5, Cabin1, Mmp16, Itga9, Skap1, Castor1, Zbtb8a, Disp3, Sugct, Commd7, Ppfia2, S100a1, Wasf2, Selenop, Trpv2, Hamp, Sorcs3, Hs6st3, Kctd12, Sertad1, Mpv17l2, Eef2kmt, Ssr4, Sel1l3, Styx,
S100a13, Pycr3, Mical1, Pcdh20, Lrrtm3, Nell1, Trmt1l, Cilp, Fbln5, Cwc22, Palmd, Gmppa, Igsf21, Erlin2, Muc15, Tmbim1, Efemp2, Shc3, Mrap, Arhgap27, Tppp, Grik3, Maml3, Snca, Nme3,
Cyp39a1, Xpo6, Phldb2, Uba2, Slc52a3, Arpc5, Rsu1, Fam219b, Chtop, Mcmbp, Hmgn3, Wdr76, Cpsf3, Crip2, Sorl1, Acadl, Egfl7, Rps6, Phf12, Gars1, Astn2, Ezr, Crabp1, Efs, Oat,
Klhl5, Lin7a, Dok7, Pkp4, Ckap4, Apobec1, Csrp1, Asap3, Mthfs, Agpat3, Sestd1, Speg, St8sia4, Sdsl, Pithd1, Dgkh, Rxfp3, Mxra8, Plp2, Alkbh2, Sh3bgrl2, Flnb, Chmp1a, Spata24, Arhgap36,
Jph4, Nmb, Itpk1, Acvr2a, Ass1, Rgs3, Tmem106a, Cbx4, Usp11, Rybp, Prpf39, Tmtc2, Fbn2, Sh3kbp1, Tbl1x, Smad7, Kcnd1, Asb1, Tbc1d8, Ptpn13, Sfi1, Tns1, Bex4, Grin2c, Sh3bgrl,
Rab13, Trpm3, Clic1, Igsf8, Gpx8, Efnb1, Rnpc3, F11r, Bgn, Tshz3, Vps37b, Pan2, Dusp11, Pnrc2, Wdr90, Elovl1, Sik1, Gnao1, Slc7a11, Slc6a4, Gtf2ird1, Morn4, Trip10, Tex15, Necab1,
Tubb2b, Baalc, Rad52, Cpne1, Cacng5, Pcdhga4, Qpct, Adarb2, Plcb3, Elp4, Aff3, Tmem169, Cmtm4, Tnc, Tmx1, Eml6, Shisal1, Ppef1, Fubp3, Tmem132e, Clcn1, Adam17, Igsf1, Fam174c, Htr7,
Cpne8, Ptpro, Wnt3, Ppp1r27, Tnnt1, Tom1, Gucy1b1, Cyb5a, Cacna1e, Pdia4, Gata3, Dok6, Nubpl, Rgs17, Tbc1d10a, Xab2, Arap2, Slc7a8, Efna5, Tmem119, Akap13, Trappc6a, Gabrb2, Tns3, Fstl5,
Rnf181, Mta3, Kcna6, Dmd, Islr, Ric8a, Capn5, Tnr, Men1, Mfap3, Ccdc28b, Hacd4, Atp10d, Epn2, Vwa1, Prdx1, Ptpn14, Scmh1, Gadd45g, Fgfr3, Nsg2, Ro60, Ccdc22, Trim25, Atp2b4,
Wwc1, Rhoc, Map7, Mpdu1, Palld, Smim30, Tax1bp3, Tm4sf1, Syne4, Cd74, Fbln7, Tssk6, Nampt, Zfyve1, Olfm2, Adm, Epb41l4a, Fdft1, Zfp319, Nup42, Asphd2, Mrps12, Nck2, Ccdc112, Rrm2b,
Gldn, Cacna2d1, Sec61a1, Chn2, Cux2, Cachd1, Rsph9, Donson, Ocrl, Eps15, Myl1, Sprn, Pals2, Syt1, Mc4r, Mxi1, Lpar1, Rala, Slc9b2, Spsb1, Trim62, Metrnl, Fam20a, Ror2, Tmem176a,
Clint1, Frat1, Gabpa, Psme1, Fnbp1l, Pard6g, Ldha, Rbms1, Rnf44, Hey1, Rwdd2b, Scn9a, Rph3a, Kitl, Edaradd, Nhsl2, Pdlim4, Agtrap, Abhd4, Med18, Atg16l2, Gfra1, Apaf1, Actn2, Rims3,
Serpinf1, Stard13, Mapk3, Tle4, Lrrc75a, Magi1, Unc5b, Grin3a, Kirrel3, Hpcal1, Cd47, Ccdc77, Itsn1, Adgrb1, Alcam, Izumo4, L1cam, Bean1, Fnbp1, Ly6h, Man1c1, Vamp2, Jdp2, Slc35a2, Phf3,
Ptpn5, Hnrnph3, Pacrg, Pgrmc2, Prkcd, Ube2ql1, Erc1, Sipa1l1, Fpgt, Id1, Ctc1, Hmgn1, Antxr2, Crtac1, Pwwp3b, Hmgn2, Gprasp3, Immp2l, Fxyd6, Mmab, Id3, Map3k9, Pla2g6, Fes, Gprc5c,
Rin2, Pigl, Wdr6, Vamp8, Magef1, Slc36a1, Tmem176b, Nucb1, Th, Tmsb10, Gpd2, Rab3b, Ccdc167, Kcnc4, Slc35d1, Tpd52, Marcks, Ephb2, Snu13, Ybx1, Adam19, Bmp7, Gpsm2, F2r, Ang,
Cacna1a, Ascl2, Minar2, Pim2, Prima1, Naga, Gata2, Camk1g, Tpm4, Mafb, Lin28b, Agpat4, Il3ra, Myo1c, Scrib, Crispld1, Marcksl1, Pam

Gene set: Type II Spiral Ganglion Neuron Brain Mouse
